negative regulation of ossification (GO:0030279)
Rattus norvegicus, miEAA, GO Annotations indirect mature

microRNAs (12):
rno-miR-133a-3p, rno-miR-503-5p, rno-miR-21-5p, rno-miR-1-3p, rno-miR-15b-5p, rno-miR-34a-3p, rno-miR-16-5p, rno-miR-30e-5p, rno-miR-206-3p, rno-miR-34a-5p, rno-miR-101a-3p, rno-miR-433-3p
